inositol-1,3,4-trisphosphate 5-kinase activity
Xenopus laevis, Gene Ontology annotations

Catalysis of the reaction: 1D-myo-inositol 1,3,4-trisphosphate + ATP = 1D-myo-inositol 1,3,4,5-tetrakisphosphate + ADP + H+.

Identifier: GO:0052726
Synonyms: inositol 1,3,4-trisphosphate 5-kinase activity
Parent terms: is a inositol trisphosphate kinase activity
Aspect: molecular function
Evidence codes: IEA electronic annotation

Genes annotated directly (2):
- itpk1.L (inositol-tetrakisphosphate 1-kinase L homeolog): enables, IEA
- XB5961849.L (provisional ortholog of inositol-tetrakisphosphate 1-kinase L homeolog): enables, IEA
